Organism: Homo sapiens
Source: TFLink, small- and large-scale evidence

Targets (3):
HEATR6, RPS6KB1, TUBD1

Transcription factor: TDRD3 (tudor domain containing 3)
